Organism: Homo sapiens
Source: miEAA, NPInter mature

microRNAs (151):
hsa-miR-486-3p, hsa-miR-548u, hsa-miR-302b-3p, hsa-miR-760, hsa-miR-3179, hsa-miR-656-3p, hsa-miR-93-3p, hsa-miR-543, hsa-miR-382-3p, hsa-miR-532-3p, hsa-miR-205-3p, hsa-miR-1283, hsa-miR-1267, hsa-miR-223-3p, hsa-miR-188-3p, hsa-miR-132-3p, hsa-miR-98-5p, hsa-miR-4306, hsa-miR-3167, hsa-miR-296-3p, hsa-miR-26a-2-3p, hsa-miR-148a-3p, hsa-miR-1266-5p, hsa-miR-548v, hsa-miR-217-5p,
hsa-miR-1297, hsa-miR-769-3p, hsa-miR-1279, hsa-miR-1275, hsa-miR-154-3p, hsa-miR-377-3p, hsa-miR-765, hsa-miR-2113, hsa-miR-4320, hsa-miR-3126-3p, hsa-miR-3125, hsa-miR-4260, hsa-miR-485-3p, hsa-miR-4263, hsa-miR-196a-3p, hsa-miR-3127-5p, hsa-miR-628-3p, hsa-miR-202-3p, hsa-miR-4279, hsa-miR-7-2-3p, hsa-miR-335-3p, hsa-miR-629-3p, hsa-miR-551b-3p, hsa-miR-647, hsa-miR-3173-3p,
hsa-miR-1301-3p, hsa-miR-4318, hsa-miR-548g-3p, hsa-miR-491-3p, hsa-miR-455-3p, hsa-miR-19a-3p, hsa-miR-381-3p, hsa-miR-487a-3p, hsa-miR-520d-3p, hsa-miR-185-3p, hsa-miR-1305, hsa-miR-548m, hsa-miR-2052, hsa-miR-4277, hsa-miR-1243, hsa-miR-300, hsa-miR-340-3p, hsa-miR-1252-5p, hsa-miR-548x-3p, hsa-miR-320e, hsa-miR-2110, hsa-miR-885-3p, hsa-miR-212-3p, hsa-miR-1323, hsa-miR-302d-3p,
hsa-miR-30b-3p, hsa-miR-509-3p, hsa-miR-331-3p, hsa-miR-149-3p, hsa-miR-193b-3p, hsa-miR-3153, hsa-miR-513a-3p, hsa-miR-221-3p, hsa-miR-186-3p, hsa-miR-664a-3p, hsa-miR-3120-3p, hsa-miR-637, hsa-miR-524-3p, hsa-miR-3168, hsa-miR-222-3p, hsa-miR-625-3p, hsa-miR-561-3p, hsa-miR-3192-5p, hsa-miR-324-3p, hsa-miR-877-3p, hsa-miR-655-3p, hsa-miR-410-3p, hsa-miR-4289, hsa-miR-522-3p, hsa-miR-374b-3p,
hsa-miR-32-3p, hsa-miR-499a-3p, hsa-miR-4329, hsa-miR-200b-3p, hsa-miR-3143, hsa-miR-146b-3p, hsa-miR-95-3p, hsa-miR-3128, hsa-miR-4266, hsa-miR-139-3p, hsa-miR-3184-5p, hsa-miR-224-3p, hsa-miR-187-3p, hsa-miR-598-3p, hsa-miR-570-3p, hsa-miR-4328, hsa-miR-19b-2-5p, hsa-miR-548d-3p, hsa-miR-1184, hsa-miR-19b-1-5p, hsa-miR-602, hsa-miR-632, hsa-miR-448, hsa-miR-203a-3p, hsa-miR-423-3p,
hsa-miR-146a-3p, hsa-miR-583, hsa-miR-181d-5p, hsa-miR-4268, hsa-miR-181a-2-3p, hsa-miR-1321, hsa-miR-585-3p, hsa-miR-609, hsa-miR-219a-1-3p, hsa-miR-200c-3p, hsa-miR-106a-3p, hsa-miR-494-3p, hsa-miR-374a-3p, hsa-miR-181b-5p, hsa-miR-3148, hsa-miR-26b-3p, hsa-miR-876-3p, hsa-miR-7-1-3p, hsa-miR-568, hsa-miR-4271, hsa-miR-429, hsa-miR-153-3p, hsa-miR-548o-3p, hsa-miR-31-3p, hsa-miR-653-5p,
hsa-miR-3145-3p

microRNA set: ARID1A
